Organism: Mus musculus
Source: miEAA, GO Annotations indirect mature

microRNAs (1):
- mmu-miR-181a-5p

microRNA set: renal system development (GO:0072001)
